Bilateral lung agenesis
Homo sapiens, Human Phenotype Ontology gene annotations

Bilateral lack of development of the lungs.

Identifier: HP:0005944
Synonyms: Absent lungs; Bilateral pulmonary agenesis
Parent terms: is a Aplasia/Hypoplasia of the lungs

Genes with this phenotype in their diseases (4):
- STRA6 (signaling receptor and transporter of retinol STRA6): microphthalmia, syndromic 9 (OMIM:601186)
- RSPO2 (R-spondin 2): tetraamelia syndrome 2 (OMIM:618021, 5/7)
- TCTN3 (tectonic family member 3): Orofaciodigital syndrome type 4 (ORPHA:2753, occasional)
- WNT4 (Wnt family member 4): SERKAL syndrome (OMIM:611812, very frequent)
